Organism: Homo sapiens
Source: miEAA, GO Annotations indirect mature

microRNAs (15):
hsa-miR-106b-5p, hsa-miR-1289, hsa-miR-186-5p, hsa-miR-199a-5p, hsa-miR-199b-5p, hsa-miR-21-5p, hsa-miR-26a-5p, hsa-miR-3198, hsa-miR-3658, hsa-miR-3667-5p, hsa-miR-4294, hsa-miR-4309, hsa-miR-4726-3p, hsa-miR-526b-3p, hsa-miR-5702

microRNA set: histone H3-K36 trimethylation (GO:0097198)
